Organism: Homo sapiens
Source: Harmonizome dataset DGIdb Drug Targets 2026
Set type: drug
Association: protein-drug associations by data aggregation and curation
Measurement: association by data aggregation

Genes (12):
- CA5B (carbonic anhydrase 5B)
- CA13 (carbonic anhydrase 13)
- CA3 (carbonic anhydrase 3)
- CA5A (carbonic anhydrase 5A)
- CA2 (carbonic anhydrase 2)
- CA6 (carbonic anhydrase 6)
- CA14 (carbonic anhydrase 14)
- CA9 (carbonic anhydrase 9)
- CA12 (carbonic anhydrase 12)
- CA4 (carbonic anhydrase 4)
- CA7 (carbonic anhydrase 7)
- CA1 (carbonic anhydrase 1)

Gene list: SULTHIAME
Link: https://dgidb.org/results?searchType=drug&searchTerms=SULTHIAME
